SLIK (SAGA-like) complex
Danio rerio, Gene Ontology annotations

A SAGA-type histone acetyltransferase complex that contains a smaller form of Spt7 (lacking the SPT8 binding region) than the fungal SAGA complex, and consequently lacks Spt8. The complex is involved in the yeast retrograde response pathway, which is important for gene expression changes during mitochondrial dysfunction.

Identifier: GO:0046695
Synonyms: SAGA (alt) complex; SALSA complex; SLIK/SALSA complex
Parent terms: is a SAGA-type complex
Aspect: cellular component
Evidence codes: IEA electronic annotation

Genes annotated directly (1):
- taf6l (TAF6-like RNA polymerase II, p300/CBP-associated factor (PCAF)-associated factor): part of, IEA
